Compounds and their targets, Probes & Drugs
Organism: Homo sapiens

PD187050: ERBB2 (cellular pActivity 6.17); EGFR (biochemical pActivity 7.36; cellular pActivity 7.52)
PD135714: ERBB2 (cellular pActivity 6.68); EGFR (covalent; biochemical pActivity 8.3; cellular pActivity 7.23)
PD135302: ERBB2 (cellular pActivity 7.14); EGFR (covalent; biochemical pActivity 8.6; cellular pActivity 7.85)
PD083256: ERBB2 (cellular pActivity 7.54)
CHEMBL375671: ERBB2 (cellular pActivity 7.65)
PD084149: ERBB2 (covalent; biochemical pActivity 4.04); EGFR (covalent; biochemical pActivity 8.06; cellular pActivity 8.06)
PD135882: ERBB2 (covalent; biochemical pActivity 4.47); EGFR (covalent; biochemical pActivity 4.98; cellular pActivity 4.98)
PD135875: ERBB2 (covalent; biochemical pActivity 4.5); EGFR (covalent; biochemical pActivity 4.87; cellular pActivity 4.87)
PD135685: ERBB2 (covalent; biochemical pActivity 4.59); EGFR (covalent; biochemical pActivity 6.11)
PD135045: ERBB2 (covalent; biochemical pActivity 4.59); EGFR (covalent; biochemical pActivity 6.6)
PD135871: ERBB2 (covalent; biochemical pActivity 4.63); EGFR (covalent; biochemical pActivity 5.27; cellular pActivity 5.27)
PD135042: ERBB2 (covalent; biochemical pActivity 4.66); EGFR (covalent; biochemical pActivity 6.57)
PD135888: ERBB2 (covalent; biochemical pActivity 4.67); EGFR (covalent; biochemical pActivity 5.12; cellular pActivity 5.12)
PD134731: ERBB2 (covalent; biochemical pActivity 4.81); EGFR (covalent; biochemical pActivity 5.95)
PD083360: ERBB2 (covalent; biochemical pActivity 4.82); EGFR (covalent; biochemical pActivity 7.8; cellular pActivity 7.8)
PD135737: ERBB2 (covalent; biochemical pActivity 4.89); EGFR (covalent; biochemical pActivity 6.4)
PD136016: ERBB2 (covalent; biochemical pActivity 5.01); EGFR (covalent; biochemical pActivity 6.4)
PD135880: ERBB2 (covalent; biochemical pActivity 5.02); EGFR (covalent; biochemical pActivity 5.32; cellular pActivity 5.32)
PD135868: ERBB2 (covalent; biochemical pActivity 5.03); EGFR (covalent; biochemical pActivity 5.54; cellular pActivity 5.54)
PD134729: ERBB2 (covalent; biochemical pActivity 5.05); EGFR (covalent; biochemical pActivity 5.95)
PD135891: ERBB2 (covalent; biochemical pActivity 5.25); EGFR (covalent; biochemical pActivity 6.1; cellular pActivity 6.1)
PD134728: ERBB2 (covalent; biochemical pActivity 5.3); EGFR (covalent; biochemical pActivity 6.94)
PD135886: ERBB2 (covalent; biochemical pActivity 5.33); EGFR (covalent; biochemical pActivity 6.09; cellular pActivity 6.09)
PD135873: ERBB2 (covalent; biochemical pActivity 5.35); EGFR (covalent; biochemical pActivity 5.63; cellular pActivity 5.63)
PD135893: ERBB2 (covalent; biochemical pActivity 5.38); EGFR (covalent; biochemical pActivity 6.51; cellular pActivity 6.51)
PD135894: ERBB2 (covalent; biochemical pActivity 5.41); EGFR (covalent; biochemical pActivity 6.03; cellular pActivity 6.03)
PD080949: ERBB2 (covalent; biochemical pActivity 5.41); EGFR (covalent; biochemical pActivity 7.14)
PD136035: ERBB2 (covalent; biochemical pActivity 5.42); EGFR (covalent; biochemical pActivity 5.92)
PD085256: ERBB2 (covalent; biochemical pActivity 5.56); EGFR (covalent; biochemical pActivity 7.13)
PD136017: ERBB2 (covalent; biochemical pActivity 5.59); EGFR (covalent; biochemical pActivity 4.9)
PD135689: ERBB2 (covalent; biochemical pActivity 5.68); EGFR (covalent; biochemical pActivity 6.42)
PD135688: ERBB2 (covalent; biochemical pActivity 5.68); EGFR (covalent; biochemical pActivity 6.6)
PD135049: ERBB2 (covalent; biochemical pActivity 5.81); EGFR (covalent; biochemical pActivity 6.97)
PD135687: ERBB2 (covalent; biochemical pActivity 5.86); EGFR (covalent; biochemical pActivity 5.8)
PD085130: ERBB2 (covalent; biochemical pActivity 5.93); EGFR (covalent; biochemical pActivity 7.14)
PD135693: ERBB2 (covalent; biochemical pActivity 5.95); EGFR (covalent; biochemical pActivity 6.0)
PD136024: ERBB2 (covalent; biochemical pActivity 5.96); EGFR (covalent; biochemical pActivity 6.68)
PD135872: ERBB2 (covalent; biochemical pActivity 5.98); EGFR (covalent; biochemical pActivity 6.26; cellular pActivity 6.26)
PD135691: ERBB2 (covalent; biochemical pActivity 5.98); EGFR (covalent; biochemical pActivity 6.28)
PD135735: ERBB2 (covalent; biochemical pActivity 6.1); EGFR (covalent; biochemical pActivity 6.11)
